Gene list: hsa-miR-3157-3p
Species: Homo sapiens
Database: Harmonizome dataset TargetScan Predicted Conserved microRNA Targets
Link: http://www.targetscan.org/cgi-bin/targetscan/vert_70/targetscan.cgi?mirg=hsa-miR-3157-3p
Set type: microRNA
Association: target gene-microRNA associations predicted using conserved miRNA seed sequences
Measurement: association by computational motif search

Genes (130):
TMEM150A, COG5, SUMO2, DRD1, DDHD1, ZNF32, RAD21, ENOSF1, FLT3, LIPH, MPPED2, GGCX, VAMP7, FGR, SGK3, C8orf44-SGK3, BCL2L2, ANKRD52, GPD2, GALK2, AP2B1, ZNF644, C2CD2, CNST, VGLL3,
USP48, CIAO1, ATL2, BRD8, TAF1, WDR37, GORAB, PAFAH1B1, NR2C2, FBXO32, TOMM20, RBFOX3, FKBP5, GGACT, USP34, DDX42, USF3, LIN7C, PPP2R2A, ATP2C1, KPNA4, PTPN12, KMT2D, MAP2K4, ZC3H10,
CBFA2T2, ARK2N, SLC30A8, STRN, NOVA1, EPB41L1, ADAM19, PARP14, TRAF3, USP31, GLDC, MAPK1, GDF11, SLC12A5, OSTM1, OTUD7B, RGS7BP, ARHGAP20, CNTNAP2, KALRN, SLC12A2, SORT1, GID4, CSNK1G1, SLC11A1,
PTCHD1, HTR2C, PLPP7, USP8, BNC2, ADCY9, VGLL4, PCDH11X, CAPN6, CACNA1D, MTCL2, CUX1, E2F3, CFL1, MAU2, ADO, FOSL2, FAXC, CTDSPL2, SEPTIN3, BCLAF3, BPNT2, ELAPOR1, MBLAC2, ANKRD28,
INO80D, RTKN2, PNMA3, PHF21A, IMPDH1, SMARCD1, DYRK2, MSRB3, FOXN3, PODNL1, RBM8A, PPARGC1B, EEF2K, MFAP3L, POU2F1, FBXO33, DGKG, TUB, HNRNPA3, PRCD, DCX, ATF7, TLCD2, KDM2A, SMC1A,
FMNL3, MTMR3, TFAP2B, AGO1, ZBTB44
